# bone remodeling disease

Organism: Danio rerio
Source: Alliance of Genome Resources disease annotations
Evidence codes: IEA electronic annotation

A bone disease that results in formation or resorption abnormalities located in bone.

Associated genes (1):
- idh2 (isocitrate dehydrogenase (NADP(+)) 2): implicated via orthology, IEA based on Idh2 (Mmu)

Further genes annotated to more specific terms (201):
fgf2 msi1b polr3b atp6v0a2b atp6v0a1b mafbb lemd3 alp3 itgav ciita cyp17a1 ptpn11b foxl1 bglapl clcn5a ankhb lmna acp5a lepa slc10a7 tgfb2 il1fma gstp1.1 calcr fgfr2
igfbp3 tnfrsf1b vcp phex il1b pcna clcn4 mitfb csf1a hnrnpa1a tmem53 ccn2b fam20cb vtna ifngr1l zgc:153993 igf1 cyp3a65 bmp2a tcirg1a lama5 gc lrp5 notch2 lepr
esr1 ccn2a tnfsf11 bglap cxcr4a irak3 si:ch73-173p19.2 ctsk elnb snx10a ca2 csf1ra ptger4a ankha fam111a.1 axin1 elna atp6v1h tcirg1b zgc:136908 hif1aa cyp17a2 cyp2r1 tbce nrip1b
alpi.2 gstp1.2 amer1 esr2b agtr2 mtnr1aa il6 il10 sost vdra slc39a14 pls3 msi2a ptk2bb gh1 ext1b ext1c sh3bp2 mmp2 slc29a1b copb2 fam20ca slc6a14 nherf1a id4
igf2b lrp4 cxcl8a ghrb mmp9 lepb ghra vdrb tnfrsf11b acp5b slc34a1a clcn7 tnfrsf11a esr2a alpi.1 sqstm1 mmp14b irs2a inpp5d psmc5 pfn1 pth1b hnrnpaba cyp19a1b gja1b
slc4a2a col1a2 clcn5b pth1a hnrnpa1b egf sod2 ptk2ba tnfb clcn3 hnrnpa3 mafba cftr gja1a msi2b hif1ab bcl2a nfatc1 anxa11b fgf23 snx10b cxcr4b ikbkg mtnr1ab slc4a2b
atp6v0a1a slc29a1a cyp19a1a mapk14b pdlim4 lrp6 anxa11a col1a1b cahz igf1ra plekhm1 tgfb1a cyp3c1 golm1 runx2a znf687a mycb atp6v0a2a mmp14a ext1a bmp15 banf1 ext2 ar gsr
cyp27b1 nrip1a pth1r csf1b baxa tgfb1b optn col1a1a ptpn11a myca agtr1b map2k1 ostm1 lrrk1 extl3 mapk14a igf1rb bmp2b nherf1b znf687b pparg igf2a mitfa tnfa fam111a.2
slc34a1b

Identifier: DOID:0080005
Parent terms: is a bone disease
Child terms with annotated genes: kyphomelic dysplasia (2); bone resorption disease (107); osteomalacia (3); rickets (21); hyperostosis (45); osteosclerosis (48); Bent Bone Dysplasia Syndrome (2)
